Gene list: 16585964-SuppTable3
Species: Homo sapiens
Database: Harmonizome dataset GeneSigDB Published Gene Signatures
Study: PMID:16585964
Link: http://genesigdb.org/genesigdb/signaturedetail.jsp?signatureId=16585964-SuppTable3
Set type: PubMedID
Association: gene-PubMedID associations by PubMedID of publication reporting gene signature
Measurement: association by data aggregation

Genes (27):
ANKRD22, BCL3, CEBPB, CREB5, EGR2, EGR3, IFI16, IFI44, IFIT2, IFIT3, IKBKE, IRAK3, IRF1, IRF5, IRF7, MAFF, MX1, NFKB2, NFKBIE, NFKBIZ, RELB, SPIC, STAT4, TANK, TFE3,
TGFBI, TGIF2
